Organism: Macaca mulatta
Source: Gene Ontology annotations
Aspect: biological process
Evidence codes: IBA biological aspect of ancestor; IEA electronic annotation

Genes annotated directly (2):
- CSN2 (casein beta): involved in, IBA; IEA
- CSN3 (casein kappa): involved in, IBA; IEA

Genes annotated directly: involved in, IEA (5):
- ERBB4 (erb-b2 receptor tyrosine kinase 4)
- FOXB1 (forkhead box B1)
- GPAT4 (glycerol-3-phosphate acyltransferase 4)
- SRC (SRC proto-oncogene, non-receptor tyrosine kinase)
- ZBTB7B (zinc finger and BTB domain containing 7B)

Further genes annotated to more specific terms (1):
- OXTR (oxytocin receptor)

GO term: lactation
The regulated release of milk from the mammary glands and the period of time that a mother lactates to feed her young.
Identifier: GO:0007595
Synonyms: milk secretion
Parent terms: is a body fluid secretion; part of mammary gland development
Child terms with annotated genes: milk ejection reflex (1)
